regulation of synapse assembly
Sus scrofa, Gene Ontology annotations

Any process that modulates the frequency, rate or extent of synapse assembly, the aggregation, arrangement and bonding together of a set of components to form a synapse.

Identifier: GO:0051963
Synonyms: regulation of synapse biogenesis; regulation of synaptogenesis
Parent terms: is a regulation of synapse organization; is a regulation of cell junction assembly
Regulates: regulates synapse assembly
Child terms with annotated genes: regulation of synaptic assembly at neuromuscular junction (4); negative regulation of synapse assembly (4); positive regulation of synapse assembly (25); regulation of postsynapse assembly (22); regulation of excitatory synapse assembly (13); regulation of presynapse assembly (19); regulation of inhibitory synapse assembly (4)
Aspect: biological process
Evidence codes: IBA biological aspect of ancestor; IEA electronic annotation

Genes annotated directly (1):
- SRGAP2 (SLIT-ROBO Rho GTPase activating protein 2): involved in, IBA; IEA

Genes annotated directly: involved in, IEA (11):
GRID2 CTNNB1 SETD5 EPHB2 RTN4R RAB17 RAP2A CRTAC1 SEMA4D OGT ICAM5

Genes annotated directly: involved in, IBA (9):
CCDC141 NTM NEGR1 LSAMP SRGAP1 SDC2 SRGAP3 ARHGAP4 OPCML

Further genes annotated to more specific terms (70):
APP ARHGAP32 ARHGAP33 ARHGEF15 CARMIL3 CASKIN1 CBLN1 CLSTN2 CLSTN3 CPEB3 CUX2 DCX DLG5 DOCK10 EFNA5 EIF4G1 EPHA7 EPHB1 EPHB3 FZD1 GHRL GNA13 GPC4 GPRASP3 IL1RAP
IL1RAPL1 IL1RAPL2 IQSEC2 LHFPL4 LIN7A LIN7B LRFN4 LRFN5 LRP4 LRRC4B LRRTM3 MAP1B MARK1 MDGA1 MYCBP2 NAE1 NEDD8 NEURL1 NLGN1 NTNG2 PDZD11 PPP1R9B PRICKLE1 PTK2B PTPN13
RAC3 RTN4 S1PR2 SEMA4A SEMA4C SLITRK1 SLITRK2 SLITRK3 SLITRK4 SLITRK5 SLITRK6 SNCA SRPX2 SYNDIG1 UBE2M UBE3B VSTM5 WNT3A WNT5A WNT7A
